# female genitalia development

Organism: Homo sapiens
Source: Harmonizome dataset GO Biological Process Annotations
Set type: biological process
Association: gene-biological process associations from curated gene annotations
Measurement: association by literature curation

The process whose specific outcome is the progression of the female genitalia over time, from formation to the mature structure. (Gene Ontology, GO_0030540)

Genes (15):
- WNT5A (Wnt family member 5A)
- NCOA3 (nuclear receptor coactivator 3)
- SRD5A2 (steroid 5 alpha-reductase 2)
- AXL (AXL receptor tyrosine kinase)
- STRA6 (signaling receptor and transporter of retinol STRA6)
- TYRO3 (TYRO3 protein tyrosine kinase)
- BAX (BCL2 associated X, apoptosis regulator)
- ESR1 (estrogen receptor 1)
- CHD7 (chromodomain helicase DNA binding protein 7)
- MERTK (MER proto-oncogene, tyrosine kinase)
- LHX1 (LIM homeobox 1)
- TBX3 (T-box transcription factor 3)
- RBP4 (retinol binding protein 4)
- BAK1 (BCL2 antagonist/killer 1)
- ESR2 (estrogen receptor 2)

Link: http://amigo.geneontology.org/amigo/term/GO:0030540
